Organism: Mus musculus
Source: miEAA, GO Annotations indirect mature

microRNAs (161):
mmu-miR-743b-3p, mmu-miR-1191b-3p, mmu-miR-362-5p, mmu-miR-7a-5p, mmu-miR-149-5p, mmu-miR-26a-5p, mmu-miR-467g, mmu-miR-150-5p, mmu-miR-106a-5p, mmu-miR-381-3p, mmu-miR-1195, mmu-miR-329-3p, mmu-miR-130b-3p, mmu-miR-542-3p, mmu-miR-704, mmu-miR-93-5p, mmu-miR-466d-3p, mmu-miR-3961, mmu-miR-143-5p, mmu-miR-375-3p, mmu-miR-539-3p, mmu-miR-296-3p, mmu-miR-136-5p, mmu-miR-3079-5p, mmu-miR-1981-5p,
mmu-miR-1224-5p, mmu-miR-302a-3p, mmu-miR-761, mmu-miR-5125, mmu-miR-3473a, mmu-miR-210-3p, mmu-miR-1983, mmu-miR-876-5p, mmu-miR-466d-5p, mmu-miR-509-5p, mmu-miR-155-5p, mmu-miR-466i-3p, mmu-miR-466a-3p, mmu-miR-3106-5p, mmu-miR-129-5p, mmu-miR-1906, mmu-miR-125b-5p, mmu-miR-214-3p, mmu-miR-16-5p, mmu-miR-34b-5p, mmu-miR-31-5p, mmu-miR-3968, mmu-miR-466m-3p, mmu-miR-1198-5p, mmu-miR-1968-5p,
mmu-miR-466l-5p, mmu-miR-124-3p, mmu-miR-302d-3p, mmu-miR-412-3p, mmu-miR-7650-3p, mmu-miR-15b-5p, mmu-miR-294-3p, mmu-miR-741-3p, mmu-miR-5100, mmu-miR-1949, mmu-miR-875-3p, mmu-miR-185-5p, mmu-miR-511-3p, mmu-miR-34b-3p, mmu-miR-5127, mmu-miR-466o-3p, mmu-miR-20a-5p, mmu-miR-1897-5p, mmu-miR-342-3p, mmu-miR-3971, mmu-miR-27a-3p, mmu-miR-466k, mmu-miR-669n, mmu-miR-532-3p, mmu-miR-669f-3p,
mmu-let-7b-5p, mmu-miR-15a-5p, mmu-miR-195a-5p, mmu-miR-1971, mmu-miR-497a-5p, mmu-miR-33-5p, mmu-miR-351-5p, mmu-miR-713, mmu-miR-1264-3p, mmu-miR-882, mmu-miR-30e-5p, mmu-miR-24-3p, mmu-miR-324-3p, mmu-miR-541-5p, mmu-miR-3110-5p, mmu-miR-105, mmu-miR-1190, mmu-miR-466e-5p, mmu-miR-466i-5p, mmu-miR-672-3p, mmu-miR-694, mmu-miR-27b-3p, mmu-miR-466p-5p, mmu-miR-7b-5p, mmu-miR-1187,
mmu-miR-670-5p, mmu-miR-5114, mmu-miR-340-5p, mmu-miR-673-5p, mmu-miR-669m-3p, mmu-miR-3064-5p, mmu-miR-140-5p, mmu-miR-126a-3p, mmu-miR-669c-3p, mmu-miR-1903, mmu-miR-19a-3p, mmu-miR-490-3p, mmu-miR-5101, mmu-miR-301a-3p, mmu-miR-466f-5p, mmu-miR-466n-3p, mmu-miR-743a-3p, mmu-miR-3085-3p, mmu-miR-3086-3p, mmu-miR-1941-3p, mmu-miR-335-3p, mmu-miR-302b-3p, mmu-miR-17-3p, mmu-miR-3100-3p, mmu-miR-499-5p,
mmu-miR-129-1-3p, mmu-miR-377-3p, mmu-miR-3089-5p, mmu-miR-146a-5p, mmu-miR-425-5p, mmu-miR-130a-3p, mmu-miR-466f-3p, mmu-miR-29b-3p, mmu-miR-672-5p, mmu-miR-466q, mmu-miR-301b-3p, mmu-miR-298-5p, mmu-miR-295-3p, mmu-miR-883a-5p, mmu-miR-20b-5p, mmu-miR-362-3p, mmu-miR-322-5p, mmu-miR-466e-3p, mmu-miR-466a-5p, mmu-miR-466f, mmu-miR-758-3p, mmu-miR-125a-5p, mmu-miR-1907, mmu-miR-1958, mmu-miR-17-5p,
mmu-miR-872-5p, mmu-miR-190a-5p, mmu-miR-29a-3p, mmu-miR-1896, mmu-miR-467f, mmu-miR-122-5p, mmu-miR-297b-3p, mmu-miR-9-5p, mmu-miR-181a-5p, mmu-miR-129-2-3p, mmu-miR-291a-3p

microRNA set: positive regulation of cell adhesion (GO:0045785)
